Organism: Mus musculus (genes given as human orthologs)
Source: Harmonizome dataset Allen Brain Atlas Adult Mouse Brain Tissue Gene Expression Profiles
Set type: tissue
Association: gene-tissue associations by differential expression of gene across tissues
Measurement: gene expression by in situ hybridization

High expression (531):
FAM3B, TRPV6, CCL1, USP35, NPHS1, SLC2A2, CCDC17, ASGR2, ZNF426, TTLL10, UGT2A2, TRIM6-TRIM34, PLA2G4F, KLHL6, DNHD1, OTOA, PTRHD1, GKAP1, RASEF, MAPKAPK3, TMEM121, ANAPC13, FAM167A, KIF16B, PSMB9,
ZNF688, MYO1E, UBE2E1, ACBD7, CEACAM19, BATF, SEMA4D, DPEP3, CBFB, NFRKB, NPM3, TTC21A, KRT39, CRYGD, CDC25C, GABRG2, OR56A4, SCARF2, NT5C1A, SDAD1, MGRN1, NR0B2, ANGPT4, BTBD7, LDLRAD3,
CASP9, TTC16, NUP35, ORAI1, DTL, S100A13, FBXL8, TRIM66, ABCC4, AP1S2, BBS9, PAQR5, EPHB3, PIP5KL1, HERPUD1, ACRV1, IBSP, C10orf53, ABRACL, UBQLN2, SPECC1, RWDD2A, ZIC5, RRP15, UBR7,
TMEM39A, TCP11X2, TULP3, GPATCH1, VAMP5, TNFAIP8, ZNF558, DNAI1, ZBTB7A, MS4A5, TRIM21, MAB21L4, MIER1, VWA5B2, TTC8, KRT16, PLSCR5, TRIM7, NETO2, C6orf118, MID1, MIOX, TAF15, WDPCP, GAPT,
AHCTF1, KCNK5, WDR35, KAT8, SEMA6A, ARRB2, ABTB1, EPHB1, SUSD3, CEP192, LRRN4, LRRC61, SEMA7A, SIRAL2, ATP13A2, DSCAM, POLG2, BNC2, TMEM220, LRRC43, WNT4, TFCP2L1, SNX30, SPAG5, NFKB1,
CYP2J2, GTF2E1, RPS18, RASSF7, CLDN7, CDR2L, ONECUT1, DISP1, STK24, FAM76A, RPE65, TMEM177, HPF1, C8G, MAB21L1, SERPINE2, PCDHB1, GABPA, IKZF5, SMARCA2, AKAP7, EPG5, SPATA33, SDHAF3, CA9,
PTPRM, ZNF182, TRIM10, PRDM11, PPIL6, LOC728763, DOP1B, INTS14, C6orf163, CLCN7, ZNF655, GPC5, ARNT, DNAH12, RP9, DGCR2, HIF1AN, PLA2G12A, KIDINS220, PDK3, CACHD1, DPY19L2, OGFOD1, PRSS33, AIP,
MIS18BP1, ALDOB, DENND4B, ZNF773, C4orf46, TEKT1, PNLIPRP1, OXLD1, LOC730159, RLIG1, PCM1, OPHN1, GRIN2D, CYTH3, REN, RHCG, ZFP64, STIL, KIZ, SMAD9, MAP6D1, VAMP4, CRYZL1, TCEANC2, ATP8A1,
OMD, ZEB1, PHC3, MARS1, GRIN1, MYOT, KRT81, PROS1, MEIOC, STYXL2, MAPK8IP3, PYY, ZNF142, RBM27, IRAG2, LIPT2, FBXO36, PYGM, PCSK6, POLR3B, GABPB1, SLC8A3, TENT5D, TMEM212, STBD1,
HES2, FAM120C, LRRC36, LIN28B, KHDRBS2, RBL2, PATJ, TTK, GSTO2, CCL28, ASL, ZNF503, L3MBTL4, CCDC97, ALDH1A3, MBD6, TSPAN15, HMMR, PRAM1, SYNE4, CARD19, MRPL24, NODAL, KLHL1, SPATA18,
SAFB, SEMA3B, CD83, SRL, DVL1, GDPD3, LMF1, WNT8A, GLB1, GHR, MOCS2, SLC6A12, WNT3, SLC46A2, SH2D6, SLC29A2, HMGCLL1, IFT43, ZBTB24, DNAH2, IL18RAP, AK9, XRRA1, ITGB6, MPEG1,
PRSS41, NBR1, H2AZ1, DCAF11, CHRAC1, OSGIN2, TSGA10, EXOC1, HJURP, UPF3A, MAEA, PCDHGB3, LINGO4, SEMA3F, PIK3CA, TFF1, ATP7B, ISL2, HOXA9, CHUK, PLXNA1, EBI3, SLC22A6, PARP4, ENKUR,
PEG3, CCDC180, AK7, CLEC5A, PREX2, SH3GL1, GPATCH2, EIF4E, WDFY1, ANXA2, SAXO4, PAQR6, POLL, SHARPIN, ZNF518B, RAB28, POFUT1, ZNF445, PCDHB16, OSGEP, DSG2, WNT2, NEU3, ITPKB, NIPBL,
ITGA8, CUBN, ARHGEF15, BTNL9, EFHC1, TWIST1, KIFC2, RRM1, GABRR2, CFAP44, KCNB2, HSF4, GAP43, HECA, CPNE3, STRAP, VDR, EZH2, LILRB4, PLK5, LRRC46, SUPT16H, OPRL1, DPP7, MZF1,
IRX1, FBXO3, RAB11B, ZNF398, RMDN1, B2M, CRELD2, UCHL3, MOSPD3, B3GNT5, MYBPH, RGS9BP, MKRN3, AMHR2, CAPN10, ZNF106, RARRES2, TOX4, UAP1L1, EVX1, NAE1, IGFBPL1, MAFK, POGLUT1, ORMDL2,
PAQR7, STK25, LARP4, FBXL13, TRMO, RGS17, ZBTB1, EFHC2, RBM28, ZNF692, ZNF169, MAN2C1, FAF2, SLC12A5, SHROOM2, NPAS1, SLC26A1, TSPAN32, HEXIM2, LRRC3C, NBAS, CLDN18, TRERF1, KCNU1, FAM47A,
ICMT, CABCOCO1, CCDC187, PREP, USP39, DOCK6, ATR, HEATR5A, TMEM117, PAIP1, SPTSSA, DLL4, CFAP91, WIPI2, RPS15A, DNAJC5B, DNAI3, PHF1, CASQ1, GATC, ADGRF1, HTR2C, CBFA2T3, COL16A1, EMC10,
STX16, E4F1, ZFP28, ADPRM, KCNT1, NPB, LOC728392, CYP2C9, GTPBP4, SNRPN, C16orf46, DMXL1, LHX1, PTGER3, KREMEN1, GJB3, FTO, PRDM16, GRM8, POU4F1, GIT2, MKNK1, CDC23, CHFR, MED12L,
HAAO, GPM6A, UBXN10, EYA3, C20orf96, PRSS22, LYZL6, SCAF11, C8orf76, TAS2R4, CCDC181, DHX9, RHAG, ADH4, DNMT3L, CORIN, RAB33B, INTS11, ZMIZ2, DRC7, SLCO4C1, SLC35A5, PAK4, TTC29, CCDC191,
TEX261, EBF3, KANK3, TAF1A, RBM14, HMX1, PBLD, AGR3, CFAP157, SERTAD3, LTBP3, USP29, PM20D1, ORMDL1, VWC2, OGDHL, EDN2, RMP64, ZNF358, CD80, SCRT2, PRSS42P, KLKB1, MIP, AARD,
SLC17A6, MAF1, PDLIM7, ONECUT2, GABRA1, ELL3, DMAC2, CEP162, NIPSNAP1, RAB2A, RPL30, IGFBP1, KMT2A, B3GALNT2, PCDHGA2, MARCHF10, ACP7, NUP98, MCM3AP, ABRAXAS1, RAVER1, DNAH6, TINF2, VCF1, TMEM204,
FAM162B, DZIP3, DLC1, PTGS1, CNTLN, PLXDC1

Low expression (468):
TOP3B, ZNF296, ATP6V0A4, PARP14, VPS13C, FGD2, COQ10B, COL5A2, SGCE, CTSK, RHEBL1, NT5DC2, CAMK1G, STK4, BHLHA15, RIN2, MORC1, CHCHD6, TGFBRAP1, SLC68A1, CARM1, CIMAP1A, VPS16, THPO, CYP3A5,
OMA1, TMEM196, BAIAP2L1, COMT, C11orf24, C19orf47, WIPF1, MCEE, TFDP1, SSTR5, TOMM6, NMT2, PAN3, SLC44A4, MCHR1, PPFIA2, SIRT5, TMEM114, ZBED3, NECAP2, CTSE, RASGRP4, MPZ, JMJD8, IL18BP,
OTUD6A, ZMAT5, SPATA2L, CCR9, C1orf35, DCXR, MATN2, TMEM9B, HSD17B12, ATP11B, MMP19, ARHGAP22, LCK, APPBP2, RILPL2, LPAR3, ARMC7, KERA, BIK, INMT, PRSS23, UGT1A3, TRH, SERPINA10, CEP95,
KNG1, CORO1A, FGL1, NASP, DPPA4, HTR3A, FBXO8, CCHCR1, DUOXA1, SCARA5, CRIPTO, SMYD4, PHOSPHO2, RNF167, SLC51B, VPS4A, AZIN1, VRK2, LUZP2, RNASEH2B, WDR54, CINP, HS1BP3, SLC16A8, FREM2,
CXCR2, RPA3, STC1, CD5, MFAP2, DNAJB11, SLC35F6, THOP1, PHF23, FBRS, DPEP1, HYAL3, LAP3, C1QTNF7, MBL2, C3orf70, RRP36, YAE1, ANTXRL, C1orf54, NDC80, DTNBP1, DAZ2, MPDU1, GPN2,
EMCN, COX10, TMA16, GIMAP6, DLAT, ZNF148, FEM1A, B3GALNT1, ARHGAP1, MAGEB16, NAB1, RUNDC1, TADA2A, MTERF1, CAMKMT, SKP1, TPP1, ANXA13, RETREG1, THBS2, UQCRQ, ERCC3, NFYB, RPAP2, PRKD3,
EIF3B, ANGPT1, EFL1, REXO2, DDN, BLOC1S3, PROZ, CYP26A1, IFIT2, CLVS2, TPD52L3, SDK2, RPS6KL1, CPLANE2, CSNK2A1, TMEM202, ITGB3, MSTN, TMEM185B, NUCB2, ATP5PO, ADGRA2, YAP1, TMEM181, GSTM4,
LDLRAP1, VWA5B1, GRHL1, CCDC54, MMP21, RIPOR2, IKZF3, TIPE1, GET3, MTERF4, SHISA4, FAP, UBE2F, NCSTN, SEH1L, LANCL2, VMA22, RNF144B, ANGPT2, BRICD5, NOL3, LRRC58, HABP2, ARHGAP24, ZNF32,
NCR1, PTER, RBP4, MYLK3, TWF2, HERC6, XKR8, RNPEPL1, NCAPH, CST9L, SLAMF6, SLC4A1, NOAZFP, SVBP, SAMD5, HINFP, PARP3, HOGA1, DHRS11, FEZF1, MZT2A, SHISA2, SI, GMEB1, TERF1,
GCM2, HFE, TNNC1, FIRRM, EGLN2, RPL18A, POMGNT2, PDZRN3, GRAP2, LRWD1, TEX55, EIF6, NIPSNAP3A, HOXC4, NRAS, CENPU, PGLS, QTRT1, F9, RAB17, TBXA2R, VILL, PNPLA1, BCL7C, ADORA2A,
MRPL12, EXO5, TCAP, JAML, YEATS2, F10, GSX2, MYPN, EAF2, SRR, SBNO2, ATP5PD, TCIM, DCTPP1, FANCE, AVPI1, LMO7, QRFP, L3MBTL3, AHSG, FTCD, FHL2, TSC22D2, BCR, EHD1,
TMC7, LPAR4, LDOC1, CDC20, LOX, CRTC2, DNAJA1, BZW2, MTR, NDUFB7, TMEM219, RAD54B, TUT7, GPR119, SEC14L3, DERL2, EXOSC6, ACTC1, IFRD2, DEFB116, DDX20, ABCF1, VPS37C, POC1A, DOCK8,
TSSK3, BCL2L12, PPP1R9B, HSD17B13, RSPO3, OSBPL6, PLA2G15, USH1C, KRCC1, ADI1, RARS2, CRP, OPRD1, FLVCR1, MED23, RNF223, FBXO42, ZNF446, NAA60, RBP3, STEAP1, C9orf50, METTL24, FAM53A, LCP1,
FBP2, ICAM2, SLC28A2, YIPF4, GDF9, RAD51D, NHP2, CREB1, MRPL36, ABCA6, ZNF623, MYH4, MAS1, RAMP3, CUL2, ARF6, DLGAP3, DHX40, DMP1, GPR152, CHST6, FAHD1, TXNL4B, MARVELD2, EIF3C,
SMOC2, LOC646862, TMEM79, NAALAD2, SLC25A22, H2BC7, OTUB2, ZNF507, LCOR, ILKAP, OR51T1, MTHFD1L, FEZF2, CMPK1, CISD3, NFU1, RHOH, MAGT1, LYRM2, DTNA, TCL1A, FIS1, EYA2, CCDC148, UFSP1,
IL27, PFDN2, ZNF691, GPR22, ABCC1, GOLPH3L, OLFML2B, HORMAD1, ST6GALNAC2, EIF1AD, PDGFB, SMC5, USP13, TMEM174, SQOR, SLIT3, PLEKHA1, TAP1, SHBG, MPG, ZDHHC4, NINJ1, SERINC3, OLFM1, RTN4RL1,
ZNF638, ATP10B, GAB3, DLG3, NRIP3, LPIN3, SLC38A11, EQTN, GTF3C5, FYCO1, NABP2, MND1, SEC16B, RALA, SARDH, TOR1B, SMIM8, SULT1C2, FAM110A, COX6B2, SLC1A1, PRKCH, HACL2, CSTPP1, KMT5C,
GALK1, CRYBG3, IL27RA, ADPGK, PGD, UEVLD, CYP2U1, CTNNA2, C3orf38, ADH7, MYO1C, PTGER4, OR13A1, SYTL4, UBXN2B, LARP1, CLIP4, CMTM2, FBXL21P, TMUB1, DPEP2, ANKIB1, NOP16, JAK2, PAH,
NID2, CCNB1, VAV1, ZSWIM1, IL1A, HOXC12, AP4B1, FGF3, MMP20, FBP1, TROAP, B4GALT3, OBSCN, TMEM60, RADX, RRP9, GBP7, PUS10

Set: dorsolateral preisthmic part of periaqueductal gray
